Compounds and their targets, DGIdb
Organism: Homo sapiens
Each line gives the genes, then the name.

MCHR1 (agonist; GuideToPharmacology); MCHR2 (agonist; GuideToPharmacology) -> MCH (SALMON)
MCHR1 (agonist; GuideToPharmacology); MCHR2 (agonist; GuideToPharmacology) -> [PHE13,TYR19]MCH
MCHR1 (agonist; GuideToPharmacology); MCHR2 (agonist; GuideToPharmacology) -> MELANIN-CONCENTRATING HORMONE
MCHR1 (inhibitor; GuideToPharmacology) -> [125I](3-IODO-TYR13)-MCH
MCHR1 (inhibitor; GuideToPharmacology) -> S36539
MCHR1 (inhibitor; GuideToPharmacology) -> TPI 1361-17
MCHR1 (inhibitor; GuideToPharmacology) -> 7-FLUOROCHROMONE-2-CARBOXAMIDE
MCHR1 (inhibitor; GuideToPharmacology) -> [3H]SNAP-7941
MCHR1 (inhibitor; GuideToPharmacology) -> S38151
MCHR1 (inhibitor; GuideToPharmacology) -> 4-ARYLPHTHALAZIN-1(2H)-3,4-DI-F
MCHR1 (inhibitor; GuideToPharmacology) -> [125I]S36057
MCHR1 (inhibitor; GuideToPharmacology) -> TETRALIN_UREA ANALOGUE (7O)
MCHR1 (inhibitor; GuideToPharmacology) -> AZ13483342
MCHR1 (inhibitor; GuideToPharmacology) -> GW803430
MCHR1 (inhibitor; GuideToPharmacology) -> COMPOUND 17 [PMID: 17125263]
MCHR1 (inhibitor; GuideToPharmacology) -> COMPOUND 4B [PMID: 19683441]
MCHR1 (inhibitor; GuideToPharmacology) -> S36541
MCHR1 (inhibitor; GuideToPharmacology) -> S36540
MCHR1 (inhibitor; GuideToPharmacology) -> PYRROLIDINE MCHR1 ANTAGONIST 1
MCHR1 (inhibitor; GuideToPharmacology) -> COMPOUND (R)-10H [PMID: 22490048]
MCHR1 (inhibitor; GuideToPharmacology); HTR2B (DTC) -> ATC0175
MCHR1 (inhibitor; GuideToPharmacology, TTD) -> SNAP-7941
MCHR1 (inhibitor; GuideToPharmacology, TTD); KCNA5 (TTD) -> T-226296
MCHR1 (modulator; GuideToPharmacology) -> MQ1
MCHR2 (DTC); MCHR1 (inhibitor; DTC, GuideToPharmacology) -> SB-568849
MCHR2 (agonist; GuideToPharmacology); MCHR1 (agonist; GuideToPharmacology) -> AC-HMCH-(6-16)-NH2
MCHR2 (inhibitor; GuideToPharmacology) -> COMPOUND 38 [PMID: 22123324]
MCHR2 (inhibitor; GuideToPharmacology); MCHR1 (inhibitor; GuideToPharmacology) -> [AVA9,10,AVA14,15]-AC-HMCH6-16-NH2
MCHR2 (inhibitor; GuideToPharmacology); MCHR1 (inhibitor; GuideToPharmacology) -> ATC0065
MCL1 (inhibitor; GuideToPharmacology); PTEN (JAX-CKB); ADAMTSL4-AS1 (TTD) -> AZD5991
MCM8 (TTD) -> Lactermin
MCM8 (TTD) -> Prosaptide TX14(A)
MCM8 (TTD) -> BT-063
MCM8 (TTD) -> Epicardial angiogenesis patch
MCM8 (TTD) -> ATL-104
MCOLN1 (activator; GuideToPharmacology) -> SF-51
MCOLN1 (activator; GuideToPharmacology) -> ML1-SA1
MCOLN1 (activator; GuideToPharmacology) -> ML-SA5
MCOLN1 (activator; GuideToPharmacology) -> SF-22
MCOLN1 (inhibitor; GuideToPharmacology); MCOLN2 (inhibitor; GuideToPharmacology); MCOLN3 (inhibitor; GuideToPharmacology) -> PRU-10
